GO term: positive regulation of axon extension involved in axon guidance
Species: Gallus gallus
Database: Gene Ontology annotations
Description: Any process that activates, maintains or increases the frequency, rate or extent of axon extension involved in axon guidance.
Identifier: GO:0048842
Synonyms: up regulation of axon extension involved in axon guidance; up-regulation of axon extension involved in axon guidance; upregulation of axon extension involved in axon guidance
Parent terms: is a positive regulation of axon extension; is a regulation of axon extension involved in axon guidance; is a positive regulation of chemotaxis
Regulates: positively regulates axon extension involved in axon guidance
Aspect: biological process
Evidence codes: IEA electronic annotation

Genes annotated directly (2):
- BMPR2 (bone morphogenetic protein receptor type 2): involved in, IEA
- DSCAM (DS cell adhesion molecule): involved in, IEA
